# Mastitis

Organism: Homo sapiens
Source: Enrichr library DisGeNET
Set type: genes associated with a disease
Resource: https://www.disgenet.org

Genes (21):
- SIL1 (SIL1 nucleotide exchange factor)
- DEFB103B (defensin beta 103B)
- SET (SET nuclear proto-oncogene)
- GALNS (galactosamine (N-acetyl)-6-sulfatase)
- PHB2 (prohibitin 2)
- UGCG (UDP-glucose ceramide glucosyltransferase)
- GCLC (glutamate-cysteine ligase catalytic subunit)
- TLR2 (toll like receptor 2)
- CXCR2 (C-X-C motif chemokine receptor 2)
- CRLS1 (cardiolipin synthase 1)
- PTX3 (pentraxin 3)
- RPS6KA3 (ribosomal protein S6 kinase A3)
- GAST (gastrin)
- NCF1 (neutrophil cytosolic factor 1)
- NFKB1 (nuclear factor kappa B subunit 1)
- NLRP3 (NLR family pyrin domain containing 3)
- DEFB103A (defensin beta 103A)
- SLC9A6 (solute carrier family 9 member A6)
- CAVIN2 (caveolae associated protein 2)
- PAGR1 (PAXIP1 associated glutamate rich protein 1)
- TLR4 (toll like receptor 4)
